Gene list: Hepatitis C virus genotype 5 NS2 protein
Species: Homo sapiens
Database: Enrichr library Virus-Host PPI P-HIPSTer 2020
Set type: human proteins that interact, or are predicted to interact, with a virus or viral protein
Resource: http://phipster.org/

Genes (15):
- ARHGEF4 (Rho guanine nucleotide exchange factor 4)
- BAG3 (BAG cochaperone 3)
- ELAVL1 (ELAV like RNA binding protein 1)
- EP300 (EP300 lysine acetyltransferase)
- EZR (ezrin)
- FN1 (fibronectin 1)
- GRB2 (growth factor receptor bound protein 2)
- HSPA4 (heat shock protein family A (Hsp70) member 4)
- MSN (moesin)
- SRC (SRC proto-oncogene, non-receptor tyrosine kinase)
- STAT1 (signal transducer and activator of transcription 1)
- STAT3 (signal transducer and activator of transcription 3)
- TERF1 (telomeric repeat binding factor 1)
- TERF2 (telomeric repeat binding factor 2)
- VCAM1 (vascular cell adhesion molecule 1)
